nucleotidyltransferase activity
Mus musculus, miEAA, miRPathDB GO Molecular function mature

microRNAs (5):
mmu-miR-687 mmu-miR-3113-5p mmu-miR-222-3p mmu-miR-206-3p mmu-miR-1a-3p
